riboflavin transmembrane transporter activity
Rattus norvegicus, Gene Ontology annotations

Enables the transfer of riboflavin from one side of a membrane to the other. Riboflavin (vitamin B2) is a water-soluble B-complex vitamin, converted in the cell to FMN and FAD, cofactors required for the function of flavoproteins.

Identifier: GO:0032217
Parent terms: is a vitamin transmembrane transporter activity
Aspect: molecular function
Evidence codes: IBA biological aspect of ancestor; IDA direct assay; IEA electronic annotation; ISO sequence orthology; ISS sequence or structural similarity

Genes annotated directly (4):
- Abcg2 (ATP binding cassette subfamily G member 2): enables, ISS; IBA; ISO
- Slc22a14 (solute carrier family 22, member 14): enables, IEA; ISO
- Slc52a2 (solute carrier family 52 member 2): enables, IDA PMID:18632736; IEA; IBA; ISO
- Slc52a3 (solute carrier family 52 member 3): enables, IDA PMID:19122205; IEA; IBA; ISO

Genes annotated directly: enables, IBA (4):
Rtbdn, Abcg3l4, Gbp6, Abcg3l2
